pyrimidine-containing compound biosynthetic process
Caenorhabditis elegans, Gene Ontology annotations

The chemical reactions and pathways resulting in the formation of a pyrimidine-containing compound, i.e. any compound that contains pyrimidine or a formal derivative thereof.

Identifier: GO:0072528
Synonyms: pyrimidine and derivative biosynthetic process; pyrimidine-containing compound anabolism; pyrimidine-containing compound biosynthesis; pyrimidine-containing compound formation; pyrimidine-containing compound synthesis
Parent terms: is a biosynthetic process; is a pyrimidine-containing compound metabolic process
Child terms with annotated genes: pyrimidine nucleotide biosynthetic process (16); pyrimidine-containing compound salvage (6); pyrimidine nucleobase biosynthetic process (7); thiamine-containing compound biosynthetic process (1); pyrimidine nucleoside biosynthetic process (2)
Aspect: biological process
Evidence codes: IEA electronic annotation

Genes annotated directly (1):
- umps-1 (Orotidine 5'-phosphate decarboxylase): involved in, IEA

Further genes annotated to more specific terms (18):
B0001.4, C29F7.3, cdd-1, cdd-2, ctps-1, dhod-1, dtmk-1, F19B6.1, F38B2.4, F40F8.1, ndk-1, pyr-1, R12E2.11, thk-1, tpk-1, tyms-1, upp-1, ZK643.2
